Organism: Dictyostelium discoideum
Source: Gene Ontology annotations
Aspect: biological process
Evidence codes: IBA biological aspect of ancestor; IEA electronic annotation; TAS traceable author statement

Genes annotated directly (3):
- scsB: involved in, IEA; IBA
- scsA: acts upstream of or within, TAS PMID:8448193
- scsC: involved in, IBA

GO term: succinyl-CoA metabolic process
The chemical reactions and pathways involving succinyl-CoA, a compound composed of the monovalent acyl group 3-carboxypropanoyl, derived from succinic acid by loss of one OH group, linked to coenzyme A.
Identifier: GO:0006104
Synonyms: succinyl-CoA metabolism
Parent terms: is a acyl-CoA metabolic process
